Organism: Homo sapiens
Source: MSigDB 2026.2.Hs, GO biological process

Members (5):
- JUP (junction plakoglobin)
- CTNNA1 (catenin alpha 1)
- CDH1 (cadherin 1)
- BRCA1 (BRCA1 DNA repair associated)
- CTNNB1 (catenin beta 1)

Gene list: GOBP_CELLULAR_RESPONSE_TO_INDOLE_3_METHANOL
cellular response to indole-3-methanol
Exact source: GO:0071681
